Set: XBP1 (human)
Species: Homo sapiens
Database: Enrichr library TRANSFAC and JASPAR PWMs
Set type: genes with a predicted binding motif of a transcription factor near the promoter
Resource: http://jaspar.genereg.net/html/DOWNLOAD/

Genes (605):
MARCHF10, MARCHF2, SEPTIN4, MARCHF9, ABCD4, ABCF2, ACOX3, ACSBG2, ACSL5, ADAM10, ADAM12, ADAMTS2, ADARB2, ADGRG3, ADPRH, AFF2, AFF4, AGTPBP1, AMOTL1, ANAPC15, ANK2, ANKRD53, AOC1, APEX1, APLF,
APMAP, APOL2, APOO, ARHGAP44, ARHGEF7, ARPC2, ARRDC1, ASPDH, ASPHD2, ATL3, ATP11AUN, ATP1A1, ATP1B3, ATP5MJ, ATP6V1A, AWAT2, AZI2, B3GALT2, BAD, BCHE, BCL11B, BCL2, BCL2L14, BET1L, BIN2,
BLOC1S3, BLTP2, BLTP3A, BRK1, BRMS1, BUD31, C10orf90, C17orf107, C19orf38, C1QTNF7, C2orf66, C4orf33, C4orf46, C5orf15, C8G, C9orf50, CA10, CALCB, CALCRL, CAMTA2, CASP9, CCDC140, CCDC191, CCDC30, CCDC77,
CD226, CD4, CD9, CDA, CDC23, CDC5L, CDK11A, CDK11B, CDK16, CDNF, CENPW, CEP44, CFAP65, CFLAR, CHIC1, CHMP1B, CIBAR1, CIP2A, CIPC, CIZ1, CLK1, CLMP, CLPTM1L, CLYBL, CNKSR2,
CNNM2, CNPY3, COA6, COA7, COL7A1, COPS3, COPS9, COQ7, COQ9, COX8A, COX8C, CPB2, CPNE9, CPXM2, CRTAP, CRYGB, CSH1, CSNK2B, CTH, CTIF, CTTN, CWC15, CWC25, CXCL2, CYB5R3,
CZIB, DCAF11, DCP1B, DDC, DDX60, DEFA5, DENND6A, DGCR6, DIAPH2, DLGAP2, DMTF1, DNAAF10, DNAI2, DNAJA4, DNAJB12, DNAJB3P, DNAJC4, DNAJC5G, DNASE1L2, DOK1, DOT1L, DPH3, DSCR4, DSE, DYNLT2,
EDARADD, EEF1AKMT3, EGR4, EIF1AX, EIF2AK4, EIF2S3, EIF4E3, EIF4EBP3, EIF5A, EMILIN2, EML2, ENDOV, ENSA, EPOP, EPS8L1, ETF1, ETV3, EVA1A, EXD3, EXOC8, F10, FAAH2, FADD, FAM110B, FAM180A,
FARP1, FARS2, FBXL9P, FBXO45, FBXO48, FBXW5, FBXW7, FCRL4, FDXR, FHDC1, FHL1, FLOT2, FMC1, FMOD, FNBP1L, FOS, FOXA1, FOXA3, FRYL, FSCN2, FURIN, FXYD4, FZR1, GAB3, GABRB3,
GAL3ST1, GALNT11, GALNT4, GAS7, GAST, GDPD5, GGACT, GGT1, GH1, GH2, GLI3, GLRB, GMPPA, GORAB, GPAM, GPR137, GPR174, GPR179, GRWD1, GTF2E1, GTF2E2, GTF2F1, GUCA2B, GUCD1, H1-7,
H2BC18, H3-3B, HAT1, HDDC3, HEBP1, HES4, HLA-DPB1, HLA-DRA, HMGN5, HSD17B7, HSD3B2, HSPA14, HSPA5, HSPB6, HSPB8, HTR3E, ICE1, IFIT1B, IFNGR2, IFT56, IFT74, IGFL1, IGIP, IKZF2, IL21R,
IL22, IL4R, IMMP1L, INTS12, IQSEC1, ISG20, ITGB2, ITPR1, ITPR2, JPH3, KCNN3, KITLG, KLHL12, KLHL21, KLHL40, KRI1, KRTAP10-5, KRTAP9-8, KRTAP9-9, LBH, LDLRAD4, LEKR1, LETM2, LIAS, LIMS1,
LIMS3, LINC03040, LIPF, LIPT1, LMAN1, LMBR1L, LMTK2, LOC100287482, LRATD2, LRRC3, LRRTM1, LRTM2, LSM10, LTV1, LY86, LYSMD3, MARK4, MC2R, MCAM, MCFD2, MCOLN3, MDH1B, MED29, MEF2C, MEGF8,
MESP1, METTL1, METTL21A, METTL25, MEX3B, MGAT3, MGAT5B, MICAL1, MICALL2, MIER3, MIMS1, MIX23, MOB2, MORF4L2, MPDU1, MRPL20, MRPS11, MRPS15, MRPS24, MRPS30, MTA1, MTA3, MTBP, MYL12A, MYO9B,
MYORG, NAA50, NAF1, NALF1, NCAM2, NCAPG, NCS1, NEXMIF, NIPSNAP3A, NLRC4, NLRP1, NLRP14, NOD2, NOP53, NOP58, NR2C1, NRBP1, NSMCE3, NTMT1, NUB1, NUDT8, NUP133, NUP155, NUP188, NUP210L,
NXT1, OBP2A, OCSTAMP, ODC1, OLFML2B, OPA3, OR2L2, ORAI3, OTUD6B, OXNAD1, P2RY14, PAGE2, PAGR1, PAM, PARD6A, PCDH12, PCDH8, PCDHGA11, PCF11, PCGF6, PDAP1, PDCD7, PDE4D, PDK3, PGGT1B,
PHB2, PHF6, PHF7, PHKB, PHOSPHO1, PI15, PIP4K2A, PIP5K1B, PITX2, PKIB, PLA2G12A, PLCE1, PLEC, PLEK2, PLGRKT, PLXNB1, PNISR, PNO1, POC1B, POC1B-GALNT4, POLDIP2, POLE3, POLG, POLR3D, POTEB,
POTEC, POTED, PPFIBP1, PPIL4, PPM1D, PPM1J, PPP1R15A, PPP1R15B, PPP4R3B, PRAMEF3, PRKG1, PROSER3, PRPF19, PRR14, PSIP1, PSMA5, PSMB11, PTGR3, PTPN7, QTRT2, R3HDM1, RAB11FIP3, RAB30, RABEP1, RABGEF1,
RAD17, RAPGEF6, RASAL1, RASGRF1, RB1, RBM22, RHCG, RHOBTB1, RHOQ, RIC8A, RMDN3, RNASE2, RNASEH1, RND3, RNF111, RNF139, RNF168, RNF19A, RNFT1, RPGR, RPL11, RPL31, RPL9, RPN2, RPS27,
RPS6KA5, RPS9, RPUSD1, RSL1D1, RUNX3, RXYLT1, S1PR2, SAMD8, SAP30, SARAF, SDCCAG8, SDE2, SEC14L3, SELENOS, SEMA4G, SEPHS2, SERINC5, SH3RF2, SHISA3, SHMT1, SHOX, SIAE, SKA1, SLC12A4, SLC12A8,
SLC16A14, SLC20A1, SLC22A8, SLC38A4, SLC41A3, SLC6A2, SMAD3, SMAP2, SMARCAD1, SNCG, SND1, SOAT2, SORD, SOS2, SOX1, SOX10, SP5, SPACA9, SREK1, SSBP1, SSH1, SSNA1, ST3GAL6, STAMBP, STRADB,
SUMF2, SUMO3, SYNPO2, TAB3, TAC1, TACR3, TAF13, TAF9, TBC1D1, TBC1D14, TBC1D32, TBL3, TBX5, TCF25, TCF3, TGFB1, THAP4, THRA, THUMPD3, TIMM10, TJP2, TMBIM4, TMED7, TMED7-TICAM2, TMEM105,
TMEM120B, TMEM183A, TMEM183BP, TMEM237, TMEM243, TMEM40, TMEM91, TNFSF11, TNRC6B, TOMM34, TRAF5, TRAK1, TRAPPC6A, TRIM22, TRIM38, TRMT44, TSGA10, TSHZ1, TSPAN12, TSPYL2, TSSC4, TTC28, TTC3, TTLL7, TTN,
TTPA, TUBA1C, TUSC1, TXN2, UNC45A, URGCP, USP36, USP8, UTP23, VDR, VGF, VPS26B, VPS37A, VPS45, VPS53, WAS, WASHC5, WBP11, WBP2, WDR6, WDR83, WNT1, WWTR1, XBP1, XCR1,
YJU2, YPEL5, YTHDC1, YTHDF3, ZBED3, ZFAND2A, ZFP3, ZKSCAN5, ZMYM4, ZMYND11, ZNF154, ZNF19, ZNF207, ZNF248, ZNF331, ZNF354A, ZNF558, ZNF560, ZNF567, ZNF598, ZNF707, ZNF76, ZNF783, ZNF823, ZNF830,
ZNF875, ZNHIT2, ZSCAN18, ZSCAN21, ZYX
